Set: PMC2655360__F7
Species: Homo sapiens
Database: Harmonizome dataset PFOCR Pathway Figure Associations 2024
Description: Pathway maps generated using GenMapp depicting increased glycolytic protein expression in differentiated intestinal epithelial cells relative to crypt cells (Pathway Figure Optical Character Recognition, )
Study: PMC2655360
Link: https://pfocr.wikipathways.org/figures/PMC2655360__F7.html
Set type: pathway
Association: protein-pathway associations extracted from figures in published literature
Measurement: association by literature curation

Genes (19):
ALDOA ALDOB DLAT DLD FAP GAPDH GAPDHS GCK GOT2 GPI LDHB NIN PAH PC PDHA1 PDHB PFKM PGAM2 PRLR
